Gene list: carcinoma, medullary; medullary carcinoma; thyroid neoplasm; thyroid neoplasms
Species: Homo sapiens
Database: Harmonizome dataset GAD Gene-Disease Associations
Description: disease cluster belonging to disease group cancer (Genetic Association Database)
Set type: disease
Association: gene-disease associations curated from genetic association studies
Measurement: genetic association by data aggregation from genome-wide association and other genetic association studies

Genes (8):
- AURKA (aurora kinase A)
- BCL2 (BCL2 apoptosis regulator)
- CDK6 (cyclin dependent kinase 6)
- CDKN2B (cyclin dependent kinase inhibitor 2B)
- COMT (catechol-O-methyltransferase)
- RAF1 (Raf-1 proto-oncogene, serine/threonine kinase)
- RET (ret proto-oncogene)
- STAT1 (signal transducer and activator of transcription 1)
